non-syndromic intellectual disability
Xenopus tropicalis, Alliance of Genome Resources disease annotations

An intellectual disability that is characterized by the absence of associated medical and behavioral signs and symptoms.

Identifier: DOID:0050889
Parent terms: is a intellectual disability
Child terms with annotated genes: non-syndromic X-linked intellectual disability (35)
Evidence codes: IEA electronic annotation

Associated genes (2):
- tecr (trans-2,3-enoyl-CoA reductase): implicated via orthology, IEA based on TSC13 (Sce)
- tecrl2 (trans-2,3-enoyl-CoA reductase-like 2): implicated via orthology, IEA based on TSC13 (Sce)

Further genes annotated to more specific terms (35):
acsl3, acsl4, alx1, alx4, arx, brwd3, cstf2, dlg3, fgd1, fgf13, frmpd4, gdi1, huwe1, il1rapl1, iqsec2, kif4a, klhl15, LOC100492758, LOC100494653, mid2, ogt, pak3, rab39b, rps6ka3, slitrk2,
srpk3, steep1, syn1, syp, thada, tspan7, usp22, usp9x, zmym3, znf711
